Transcription factor: POU2AF1 (POU class 2 homeobox associating factor 1)
Species: Homo sapiens
Database: ChEA3, GTEx co-expression library
Content: the 300 genes whose expression follows the factor's most closely across GTEx samples

Co-expressed genes (298):
TNFRSF13B, PAX5, IRF4, SLAMF7, STAP1, LINC00996, BTLA, TNFRSF17, BFSP2, CLECL1, WDFY4, CLEC17A, CD79A, P2RY10, SLAMF1, CD70, IKZF3, PNOC, TLR10, FCRLA, TNFRSF13C, CD48, OAS2, EBI3, TLR7,
NUP210, LINC01215, CD80, GPR15, LY75, MCOLN2, PIM2, PLEKHG7, BLNK, PLCG2, CCR6, TCL1A, TMEM156, IL21R, ZC3H12D, SPN, MAP4K1, CD27, TNFRSF8, FCER2, MYBL2, XXYLT1-AS2, FCRL5, MIR155HG, LPXN,
EAF2, MCM2, SPIB, LINC01307, CSTF3-DT, NFKBIE, CLEC2D, MIR3142HG, MS4A1, IRF5, TNF, IRF8, RUMY4, HLA-DQA1, PIF1, GPR55, LINC00158, IFIH1, LTA, LGALS14, CD40, EED, TMSB4X, POU2F2, FAM111B,
SEMA7A, GLYATL1B, ATAD5, MIR5195, CD226, FAM30A, BCAS4, LINC01694, CCR7, SLAMF6, TNFSF9, MIXL1, SCIMP, PIK3CD-AS2, LINC00426, MCM5, TNFSF11, SP140, BTK, RUMY2, GCSAM, LINC01056, ITGA4, LINC02539, LINC01480,
RHOH, CENPM, IL23R, IFNG-AS1, NEUROG2, ZNF878, MKI67, BORA, SEPTIN6, IRAG2, IL9R, IFNA2, CCR8, BLK, SCARNA9, TTF2, NCAPD2, HLA-DOA, TMEM131L, AICDA, RRM2, SAILR, TMPO, SIT1, RAD54B,
EML2-AS1, ESCO2, TMEM277P, EDEM1, CLNK, HELLS, MIR3681HG, HMHB1, LINC01749, AURKB, CNR2, RFX5, CCDC26, HLA-DRA, IKZF2, NUSAP1, TRAF1, CD22, DEPDC1B, POLQ, ZNF724, DOCK2, GPR174, SGO1, APOBEC3G,
WNT10A, P2RY8, LINC01684, ZNF318, APOBEC3H, TSPAN33, IL4I1, E2F7, MTFR2, FCMR, LINC01732, STAT1, BFSP2-AS1, TYMS, MND1, PCNA, CD180, XRCC2, UBE2J1, PMAIP1, HMSD, TIFA, CD79B, IFI44L, LINC02090,
OAS3, LRP8-DT, ITGB7, BIRC3, APELA, RUMY1, LINC01572, RAD51AP1, ANGPTL6, MCM3, KCNQ5-IT1, CCNI2, ZCCHC7, BRCA2, RFC3, ORC1, ENTPD1, OR2G6, CD19, B3GNT2, PARP15, DTL, PRAMENP, DLGAP4-AS1, HVCN1,
AP1S3, TEC, CEPT1, VASH2, FAM215A, HMGB2, APOBEC3D, NCOA3, MAD2L1, GRAP, BUB1, HLA-DOB, LINC01675, APOBEC3F, PSMB9, STIL, CD52, ORC6, LAX1, ADGRG5, CR2, EME1, RUFY4, UBL7-DT, PI4K2B,
FBXO5, LMNB1, OR2T3, MYO1G, ZGRF1, TNFAIP8, GINS2, TEX9, CDC42SE2, OSTN-AS1, PARP1, LINC01058, RFX3-DT, VOPP1, CDT1, TLK1, TRAF3, TOPBP1, HLA-DQB1, WDHD1, MX1, NAPSB, RHEBL1, KIFC1, HMX3,
CENPK, ZNF695, EIF2AK2, LILRB1, FEN1, OCSTAMP, SLFN13, EXO1, PCLAF, VRK1, MOB1A, ANKRD33B, CD38, FANCD2, GINS4, KNTC1, CENPH, SASS6, PTPN6, SH3KBP1, GNGT2, SNX25, HASPIN, RFC4, HLA-DPA1,
GAPDH, HLA-DPB2, CIITA, STK4, DNA2, BATF, WDR76, OGFRP1, SIDT1, ALG10, MZB1, PSME2, ENO1, ZWINT, CENPA, NIN, OAS1, PGK1, SKA1, NCAPG, HMX2, OR6S1, FCRL4
